Organism: Homo sapiens
Source: miEAA, miRTarBase mature

microRNAs (1):
- hsa-miR-335-5p

microRNA set: MSS51
